Disease: leiomyosarcoma
Species: Homo sapiens
Database: DisGeNET, curated associations
UMLS: C0023269
Class: Neoplastic Process

Associated genes (5):
- HMGA1 (high mobility group AT-hook 1): score 0.31; CTD; 1 papers
- PTGS2 (prostaglandin-endoperoxide synthase 2): score 0.31; CTD; 1 papers
- USP18 (ubiquitin specific peptidase 18): score 0.31; CTD; 1 papers
- CSF3 (colony stimulating factor 3): score 0.30; CTD; 1 papers
- DMD (dystrophin): score 0.30; CTD; 1 papers
